GOBP_PYRIMIDINE_CONTAINING_COMPOUND_CATABOLIC_PROCESS
Mus musculus, MSigDB 2026.2.Mm, GO biological process

pyrimidine-containing compound catabolic process

Exact source: GO:0072529

Members (18):
Aldh6a1, Cda, Dctpp1, Dpyd, Dpys, Dut, Entpd4, Entpd5, Entpd6, Entpd7, Nt5c, Nt5c3, Nt5m, Stpg4, Tymp, Upb1, Upp1, Upp2
